Compounds and their targets, Probes & Drugs
Organism: Homo sapiens

PD191979: SCN9A (biochemical pActivity 5.89; cellular pActivity 5.89); SCN5A (biochemical pActivity 4.66)
PD191956: SCN9A (biochemical pActivity 5.89; cellular pActivity 5.89); SCN5A (biochemical pActivity 5.2; cellular pActivity 5.2)
PD191855: SCN9A (biochemical pActivity 5.89; cellular pActivity 5.89); SCN5A (biochemical pActivity 5.3; cellular pActivity 5.3)
PD189191: SCN9A (biochemical pActivity 5.89; cellular pActivity 6.37); KCNH2 (cellular pActivity 5.11)
PD189379: SCN9A (biochemical pActivity 5.8; cellular pActivity 5.8)
PD189729: SCN9A (biochemical pActivity 5.8; cellular pActivity 5.8)
PD189739: SCN9A (biochemical pActivity 5.8; cellular pActivity 5.8)
PD189966: SCN9A (biochemical pActivity 5.9)
PD189970: SCN9A (biochemical pActivity 5.9)
PD190649: SCN9A (biochemical pActivity 5.91)
PD191504: SCN9A (biochemical pActivity 5.91)
PD190131: SCN9A (biochemical pActivity 5.91; cellular pActivity 5.91)
PD192351: SCN9A (biochemical pActivity 5.91; cellular pActivity 5.91); SCN5A (biochemical pActivity 5.28; cellular pActivity 5.28)
PD190647: SCN9A (biochemical pActivity 5.92)
PD190648: SCN9A (biochemical pActivity 5.92)
PD190901: SCN9A (biochemical pActivity 5.92)
PD191031: SCN9A (biochemical pActivity 5.92)
PD191166: SCN9A (biochemical pActivity 5.92)
PD191283: SCN9A (biochemical pActivity 5.92)
PD191284: SCN9A (biochemical pActivity 5.92)
PD191389: SCN9A (biochemical pActivity 5.92)
PD191503: SCN9A (biochemical pActivity 5.92)
PD191891: SCN9A (biochemical pActivity 5.92); SCN1A (biochemical pActivity 5.37); SCN5A (biochemical pActivity 5.72)
PD189719: SCN9A (biochemical pActivity 5.92); SCN5A (biochemical pActivity 5.21)
PD191850: SCN9A (biochemical pActivity 5.92); SCN5A (biochemical pActivity 5.21); SCN1A (biochemical pActivity 5.82)
PD190059: SCN9A (biochemical pActivity 5.92; cellular pActivity 5.92)
PD190111: SCN9A (biochemical pActivity 5.92; cellular pActivity 5.92)
PD190141: SCN9A (biochemical pActivity 5.92; cellular pActivity 5.92)
PD192249: SCN9A (biochemical pActivity 5.92; cellular pActivity 5.92)
PD192372: SCN9A (biochemical pActivity 5.92; cellular pActivity 5.92)
PD192413: SCN9A (biochemical pActivity 5.92; cellular pActivity 5.92)
PD189037: SCN9A (biochemical pActivity 5.92; cellular pActivity 5.92); SCN10A (biochemical pActivity 5.53; cellular pActivity 5.53)
PD189746: SCN9A (biochemical pActivity 5.92; cellular pActivity 6.02)
PD189217: SCN9A (biochemical pActivity 5.93; cellular pActivity 5.93)
PD189448: SCN9A (biochemical pActivity 5.93; cellular pActivity 5.93)
PD191809: SCN9A (biochemical pActivity 5.93; cellular pActivity 5.93)
PD189710: SCN9A (biochemical pActivity 5.93; cellular pActivity 5.93); SCN5A (biochemical pActivity 5.54; cellular pActivity 5.54)
PD190754: SCN9A (biochemical pActivity 5.94)
PD191512: SCN9A (biochemical pActivity 5.94; cellular pActivity 5.94)
PD191906: SCN9A (biochemical pActivity 5.94; cellular pActivity 5.94)
